Gene set: GOMF_DINUCLEOTIDE_PHOSPHATASE_ACTIVITY
Species: Mus musculus
Database: MSigDB 2026.2.Mm, GO molecular function
Description: dinucleotide phosphatase activity
Exact source: GO:0004551

Members (9):
Nudt6, Nudt17, Flad1, Nudt13, Enpp2, Nudt12, Enpp5, Enpp1, Selenoo
